Organism: Caenorhabditis elegans
Source: WormEnrichr library WikiPathways 2018
Set type: genes taking part in a curated pathway

Genes (18):
- lin-39 (Homeobox protein lin-39)
- sos-1 (Son of sevenless homolog)
- sur-2 (Mediator of RNA polymerase II transcription subunit 23)
- gap-1 (C2 domain-containing protein;GTPase Activating Protein family;Ras GTPase-activating protein gap-1)
- lin-1 (ETS domain-containing protein)
- lin-12 (lin-12/Notch intracellular domain)
- let-23 (Receptor tyrosine-protein kinase let-23;receptor protein-tyrosine kinase)
- ksr-1 (Kinase suppressor of Ras A)
- mek-2 (Dual specificity mitogen-activated protein kinase kinase mek-2)
- let-60 (Ras protein let-60)
- sem-5 (Sex muscle abnormal protein 5)
- mpk-1 (Mitogen-activated protein kinase mpk-1)
- lin-3 (EGF-like domain-containing protein;Protein lin-3)
- lin-31 (Protein lin-31)
- lin-25 (Protein lin-25)
- lip-1 (Dual specificity protein phosphatase lip-1)
- sur-6 (Serine/threonine-protein phosphatase 2A regulatory subunit sur-6)
- lin-45 (Raf homolog serine/threonine-protein kinase)

Gene set: Vulval Development and SynMuv WP680
